microRNA set: septin collar (GO:0032173)
Species: Mus musculus
Database: miEAA, GO Annotations indirect mature

microRNAs (2):
- mmu-miR-124-3p
- mmu-miR-181a-5p
